GLESATINIB
Homo sapiens, Harmonizome dataset DGIdb Drug Targets 2026

Link: https://dgidb.org/results?searchType=drug&searchTerms=GLESATINIB
Set type: drug
Association: protein-drug associations by data aggregation and curation
Measurement: association by data aggregation

Genes (8):
TEK MST1R MET FLT4 FLT1 MAP3K20 KDR AXL
